regulation of phenotypic switching (GO:1900239)
Homo sapiens, miEAA, GO Annotations indirect mature

microRNAs (1):
hsa-miR-335-5p
